# PTHRP

Organism: Homo sapiens
Source: DGIdb

Targets (9):
- MYO9B (myosin IXB): NCI
- MAPK3 (mitogen-activated protein kinase 3): NCI
- G6PD (glucose-6-phosphate dehydrogenase): NCI
- PTH1R (parathyroid hormone 1 receptor): NCI
- CDKN1A (cyclin dependent kinase inhibitor 1A): NCI
- PIK3CG (phosphatidylinositol-4,5-bisphosphate 3-kinase catalytic subunit gamma): NCI
- PIK3CA (phosphatidylinositol-4,5-bisphosphate 3-kinase catalytic subunit alpha): NCI
- BGLAP (bone gamma-carboxyglutamate protein): NCI
- PRLHR (prolactin releasing hormone receptor): agonist; GuideToPharmacology
